# autosomal dominant distal hereditary motor neuronopathy 5

Organism: Caenorhabditis elegans
Source: Alliance of Genome Resources disease annotations
Evidence codes: IEA electronic annotation

An autosomal dominant distal hereditary motor neuronopathy that is characterized by onset of distal muscle weakness and atrophy predominantly affecting the upper limbs in the first few decades of life and that has material basis in heterozygous mutation in the GARS gene on chromosome 7p14.

Associated genes (1):
- gars-1 (Glycine--tRNA ligase): implicated via orthology, IEA based on GARS1 (Hsa)

Identifier: DOID:0111203
Synonyms: DHMN5; DHMN5A; DHMN-V; DHMN VA; distal hereditary motor neuronopathy, Harding type VA; distal hereditary motor neuronopathy type 5
Parent terms: is a autosomal dominant distal hereditary motor neuronopathy
